GOBP_CALCIUM_ION_EXPORT_ACROSS_PLASMA_MEMBRANE
Mus musculus, MSigDB 2026.2.Mm, GO biological process

calcium ion export across plasma membrane

Exact source: GO:1990034

Members (11):
Atp2b1 Atp2b3 Calm2 Chrna4 Rgs9 Slc24a4 Slc35g1 Slc8a1 Slc8a2 Slc8a3 Ywhae
